SKA 31
Homo sapiens, Probes & Drugs

Targets (4):
- KCNN1 (potassium calcium-activated channel subfamily N member 1): agonist; biochemical pActivity 5.54
- KCNN2 (potassium calcium-activated channel subfamily N member 2): agonist; biochemical pActivity 5.7
- KCNN3 (potassium calcium-activated channel subfamily N member 3): agonist; biochemical pActivity 5.52
- KCNN4 (potassium calcium-activated channel subfamily N member 4): activator; biochemical pActivity 6.6
